Organism: Homo sapiens
Source: Enrichr library BioPlex 2017
Set type: proteins that physically interact with the named protein or belong to its complex
Resource: http://bioplex.hms.harvard.edu/

Genes (14):
LMF2 TMEM214 ATP11C CLCC1 SLC12A9 DPY19L1 CKAP4 SGPL1 UNC93B1 TAPT1 SOAT1 NFATC1 SLC9A1 TMEM39B

Gene list: SEMA7A
